decreased skeletal muscle mass
Mus musculus, Mouse Genome Informatics, Mammalian Phenotype annotations of single-gene genotypes

reduction in the physical bulk, or total amount of matter contained within skeletal muscle

Identifier: MP:0004819
Synonyms: reduced skeletal muscle mass
Parent terms: is a abnormal skeletal muscle mass
Child terms with annotated genes: decreased skeletal muscle size (82)

Genes whose perturbation gives this phenotype (66):
- Ski (ski proto-oncogene): Ski<tm1Cco>/Ski<tm1Cco> PMID:9284043
- Itgb1 (integrin beta 1 (fibronectin receptor beta)): Itgb1<tm2Son>/Itgb1<tm2Son> PMID:12620989
- Cacna1s (calcium channel, voltage-dependent, L type, alpha 1S subunit): Cacna1s<mdg>/Cacna1s<mdg> PMID:14300096
- Stac3 (SH3 and cysteine rich domain 3): Stac3<tm1a(KOMP)Wtsi>/Stac3<tm1a(KOMP)Wtsi> PMID:23818578
- Eif2ak4 (eukaryotic translation initiation factor 2 alpha kinase 4): Eif2ak4<tm1Drc>/Eif2ak4<tm1Drc> PMID:15213227
- Dmd (dystrophin, muscular dystrophy): Dmd<mdx>/Dmd<mdx> PMID:20304955; Dmd<mdx>/Dmd<mdx> PMID:26566673
- Myog (myogenin): Myog<tm1Whk>/Myog<tm1Whk> PMID:8393145
- Hat1 (histone aminotransferase 1): Hat1<tm1.1Mrpa>/Hat1<+> PMID:31290578
- Cacnb1 (calcium channel, voltage-dependent, beta 1 subunit): Cacnb1<tm1Rgg>/Cacnb1<tm1Rgg> PMID:8943043
- Tbx15 (T-box 15): Tbx15<tm1Akis>/Tbx15<tm1Akis> PMID:15652702
- Gmppa (GDP-mannose pyrophosphorylase A): Gmppa<tm1d(EUCOMM)Wtsi>/Gmppa<tm1d(EUCOMM)Wtsi> PMID:33755596
- Ryr1 (ryanodine receptor 1, skeletal muscle): Ryr1<tm1.1Dhm>/Ryr1<tm1.1Dhm> PMID:18003898
- cl: cl/cl
- Hrc (histidine rich calcium binding protein): Hrc<tm1Blk>/Hrc<tm1Blk> PMID:17030629
- Trp53 (transformation related protein 53): Trp53<tm1Ldo>/Trp53<+> PMID:11780111
- Lbx1 (ladybird homeobox 1): Lbx1<tm1Gld>/Lbx1<tm1Gld> PMID:10603357
- Scyl1 (SCY1-like 1 (S. cerevisiae)): Scyl1<mdf>/Scyl1<mdf>
- Srpk3 (serine/arginine-rich protein specific kinase 3): Srpk3<tm1Eno>/Srpk3<tm1Eno> PMID:16140986; Srpk3<tm1Eno>/Y PMID:16140986
- Foxn1 (forkhead box N1): Foxn1<nu>/Foxn1<nu> PMID:15694130
- Pus1 (pseudouridine synthase 1): Pus1<tm1.1Mdf>/Pus1<tm1.1Mdf> PMID:27197761
- Col6a1 (collagen, type VI, alpha 1): Col6a1<tm1Sngi>/Col6a1<tm1Sngi> PMID:28043812
- Sec61a1 (SEC61 translocon subunit alpha 1): Sec61a1<m1Gek>/Sec61a1<m1Gek> PMID:19934005
- Traf2 (TNF receptor-associated factor 2): Traf2<tm1Mak>/Traf2<tm1Mak> PMID:9390694
- Pcsk1 (proprotein convertase subtilisin/kexin type 1): Pcsk1<N222D>/Pcsk1<N222D> PMID:16644867
- Meox2 (mesenchyme homeobox 2): Meox2<tm1Vpa>/Meox2<tm1Vpa> PMID:10403250
- Polg (polymerase (DNA directed), gamma): Polg<tm1Prol>/Polg<tm1Prol> PMID:16020738
- Ppard (peroxisome proliferator activator receptor delta): Ppard<tm1Dsvg>/Ppard<tm1Dsvg> PMID:25279796
- Mybpc1 (myosin binding protein C, slow-type): Mybpc1<em1Lbmc>/Mybpc1<+>
- Lep (leptin): Lep<ob>/Lep<ob> PMID:19528970
- Selenon (selenoprotein N): Selenon<tm1.2Mred>/Selenon<tm1.2Mred> PMID:21858002
- Myh4 (myosin, heavy polypeptide 4, skeletal muscle): Myh4<tm1Lnwd>/Myh4<tm1Lnwd> PMID:11150240
- Sod2 (superoxide dismutase 2, mitochondrial): Sod2<tm1Leb>/Sod2<tm1Leb> PMID:8790408
- Parl (presenilin associated, rhomboid-like): Parl<tm1.1Bdes>/Parl<tm1.1Bdes> PMID:16839884
- Flnc (filamin C, gamma): Flnc<tm1Lmk>/Flnc<tm1Lmk> PMID:16914736
- Naca (nascent polypeptide-associated complex alpha polypeptide): Naca<tm1Dsr>/Naca<tm1Dsr> PMID:21071677
- Gaa (glucosidase, alpha, acid): Gaa<tm1Vdp>/Gaa<tm1Vdp> PMID:15674828
- Gab1 (growth factor receptor bound protein 2-associated protein 1): Gab1<tm1Wbm>/Gab1<tm1Wbm> PMID:17881575
- Pax7 (paired box 7): Pax7<tm1.1(HBEGF,-EYFP)Mal>/Pax7<+> PMID:21828093
- Pik3ca (phosphatidylinositol-4,5-bisphosphate 3-kinase catalytic subunit alpha): Pik3ca<tm1Bvan>/Pik3ca<+> PMID:16625210
- Musk (muscle, skeletal, receptor tyrosine kinase): Musk<tm1.1Vwi>/Musk<tm2Vwi> PMID:18718936
- Met (met proto-oncogene, receptor tyrosine kinase): Met<tm2Cpo>/Met<tm2Cpo> PMID:8898205; Met<tm1Cpo>/Met<tm2Cpo> PMID:8898205; Met<tm1Kln>/Met<tm1Kln> PMID:11430831; 1 more
- Lamc1 (laminin, gamma 1): Lamc1<tm1Strl>/Lamc1<tm1.2Strl> PMID:22767514
- Dock1 (dedicator of cytokinesis 1): Dock1<tm1Jfco>/Dock1<tm1Jfco> PMID:18820033
- Lncpint (long non-protein coding RNA, Trp53 induced transcript): Lncpint<tm1Vlcg>/Lncpint<tm1Vlcg> PMID:25909911
- Vcp (valosin containing protein): Vcp<tm1Itl>/Vcp<tm1Itl> PMID:23029473
- Nmnat2 (nicotinamide nucleotide adenylyltransferase 2): Nmnat2<Gt(EUCE0262a08)Hmgu>/Nmnat2<Gt(EUCE0262a08)Hmgu> PMID:23082226; Nmnat2<Tn(sb-Tyr)2172.P9KK4BOve>/Nmnat2<Tn(sb-Tyr)2172.P9KK4BOve> PMID:23082226
- Eef1a2 (eukaryotic translation elongation factor 1 alpha 2): Eef1a2<em#Abb>/Eef1a2<+> PMID:32160274
- Dnm2 (dynamin 2): Dnm2<tm1.1Ics>/Dnm2<+> PMID:20858595
- Ubr1 (ubiquitin protein ligase E3 component n-recognin 1): Ubr1<tm1Avar>/Ubr1<tm1Avar> PMID:11689692
- Dnajb4 (DnaJ heat shock protein family (Hsp40) member B4): Dnajb4<em2Sngi>/Dnajb4<em2Sngi> PMID:36512060
- Mcoln1 (mucolipin 1): Mcoln1<tm1Sasl>/Mcoln1<tm1Sasl> PMID:17924347
- Ercc1 (excision repair cross-complementing rodent repair deficiency, complementation group 1): Ercc1<tm1Jhjh>/Ercc1<tm1Jhjh> PMID:17183314
- Fst (follistatin): Fst<tm1Zuk>/Fst<tm1Zuk> PMID:7885475
- Dnajc5 (DnaJ heat shock protein family (Hsp40) member C5): Dnajc5<tm1Sud>/Dnajc5<tm1Sud> PMID:15091340
- Eif3f (eukaryotic translation initiation factor 3, subunit F): Eif3f<tm1(KOMP)Vlcg>/Eif3f<+> PMID:31026345
- Asnsd1 (asparagine synthetase domain containing 1): Asnsd1<Gt(OST460318)Lex>/Asnsd1<Gt(OST460318)Lex> PMID:32638637
- Myh1 (myosin, heavy polypeptide 1, skeletal muscle, adult): Myh1<tm1Lnwd>/Myh1<tm1Lnwd> PMID:9382868
- Chchd10 (coiled-coil-helix-coiled-coil-helix domain containing 10): Chchd10<em8Lutzy>/Chchd10<+> PMID:30877432
- Synm (synemin, intermediate filament protein): Synm<tm1.1(KOMP)Vlcg>/Synm<tm1.1(KOMP)Vlcg> PMID:25567810
- Six1 (sine oculis-related homeobox 1): Six1<tm1Mair>/Six1<tm1Mair> PMID:12668636; Six1<tm1Kwk>/Six1<tm1Kwk> PMID:14695375
- Barx2 (BarH-like homeobox 2): Barx2<tm1Rsd>/Barx2<tm1Rsd> PMID:22076929
- Clnk (cytokine-dependent hematopoietic cell linker): Clnk<em1(IMPC)Ccpcz>/Clnk<em1(IMPC)Ccpcz>
- Slc2a4 (solute carrier family 2 (facilitated glucose transporter), member 4): Slc2a4<tm1Mch>/Slc2a4<tm1Mch> PMID:11788366
- Mtm1 (X-linked myotubular myopathy gene 1): Mtm1<tm1Itl>/Y PMID:22068590
- Capn3 (calpain 3): Capn3<Gt(OST141731)Lex>/Capn3<Gt(OST141731)Lex> PMID:15138196
- Dll1 (delta like canonical Notch ligand 1): Dll1<tm1Gos>/Dll1<tm2Gos> PMID:17194759; Dll1<tm1Gos>/Dll1<tm2Gos> PMID:19144989

Further genes annotated to more specific terms (67):
Acta1, Agrn, Als2, Ar, Asah1, B4gat1, Bub1b, Cacna2d2, Cfap276, Chat, Chrne, Clcc1, Clp1, Col12a1, Col13a1, Col6a3, Des, Efemp1, H6pd, Hnrnpa1, Hoxb2, Hoxc10, Ighmbp2, Insr, Itga7,
Ldb3, Lmod3, Magel2, Mdga2, Morc2a, Mtor, Myh3, nad, Ndnf, Ndrg1, Nf1, Nos1, Notch3, Pabpn1, Pla2g6, Plaa, Ppargc1a, Prmt7, R3hdml, Rb1, Rps6kb1, Rrm2b, Scn4a, Slc18a3, Slc6a6,
Slc6a8, Stim1, Tardbp, Tcap, Tgfa, Tmem263, Tnnt1, Ttn, Ttpa, uns, Vapb, Vegfa, Vps54, Wasf1, Wfikkn1, Wfikkn2, Zfp106
